Organism: Homo sapiens
Source: miEAA, miRWalk GO mature

microRNAs (19):
hsa-miR-155-5p, hsa-miR-197-3p, hsa-miR-16-5p, hsa-miR-26b-5p, hsa-miR-615-3p, hsa-miR-29c-3p, hsa-miR-335-5p, hsa-miR-92a-3p, hsa-miR-125a-5p, hsa-miR-769-3p, hsa-miR-29a-3p, hsa-miR-218-5p, hsa-miR-99a-5p, hsa-miR-124-3p, hsa-miR-29b-3p, hsa-miR-193b-3p, hsa-miR-10a-5p, hsa-miR-100-5p, hsa-miR-18a-3p

microRNA set: GO0005587 collagen type iv
